# Coronary sinus enlargement

Organism: Homo sapiens
Source: Human Phenotype Ontology gene annotations

Abnormal increase in size of the coronary sinus.

Genes with this phenotype in their diseases (4):
- CIROZ (ciliated left-right organizer protein containing ZP-N domains): visceral heterotaxy 14 (OMIM:621080, 1/17)
- IPO8 (importin 8): VISS syndrome (OMIM:619472, 1/7)
- MYRF (myelin regulatory factor): cardiac-urogenital syndrome (OMIM:618280, 1/2)
- SMG8 (SMG8 nonsense mediated mRNA decay factor): Alzahrani-Kuwahara syndrome (OMIM:619268, 1/9)

Identifier: HP:0031298
Synonyms: Coronary sinus dilatation; Enlarged coronary sinus
Parent terms: is a Abnormal coronary sinus morphology
